GO term: voltage-gated proton channel activity
Species: Mus musculus
Database: Gene Ontology annotations
Description: Enables the transmembrane transfer of a proton by a voltage-gated channel. A voltage-gated channel is a channel whose open state is dependent on the voltage across the membrane in which it is embedded.
Identifier: GO:0030171
Synonyms: voltage gated proton channel activity; voltage-dependent proton channel activity
Parent terms: is a proton channel activity; is a voltage-gated monoatomic cation channel activity
Aspect: molecular function
Evidence codes: IBA biological aspect of ancestor; IDA direct assay; IEA electronic annotation; ISO sequence orthology; ISS sequence or structural similarity

Genes annotated directly (1):
- Hvcn1 (hydrogen voltage-gated channel 1): enables, IDA PMID:16556803; IDA PMID:22569364; IEA; IBA; 1 more

Shown not to apply (1):
- Cybb (cytochrome b-245, beta polypeptide): enables, ISS
